# viral infectious disease

Organism: Homo sapiens
Source: Alliance of Genome Resources disease annotations
Further genes annotated only to more specific terms: 465
Evidence codes: IAGP association of genotype and phenotype; IDA direct assay; IEA electronic annotation; IEP expression pattern; IMP mutant phenotype

A disease by infectious agent that results in infection, has material basis in Viruses.

Associated genes (57):
- LYZL6 (lysozyme like 6): implicated via orthology, IEA based on CG8492 (Dme)
- TSLP (thymic stromal lymphopoietin): marker, IEP PMID:28471975
- IL33 (interleukin 33): marker, IEP PMID:28471975
- MUC1 (mucin 1, cell surface associated): marker, IEP PMID:19856476
- AICDA (activation induced cytidine deaminase): marker, IEP PMID:28959124
- CXCL10 (C-X-C motif chemokine ligand 10): marker via orthology, IEA based on Cxcl10 (Rno) | marker, IEP PMID:20561238
- MPO (myeloperoxidase): marker, IEP PMID:7841728
- IL6 (interleukin 6): marker, IEP PMID:14738241
- TLR5 (toll like receptor 5): implicated, IAGP PMID:19258923
- CD14 (CD14 molecule): implicated, IAGP PMID:17471431
- UBE2H (ubiquitin conjugating enzyme E2 H): implicated via orthology, IEA based on UbcE2H (Dme)
- TNF (tumor necrosis factor): marker, IEP PMID:20088864 | implicated, IAGP PMID:17703412; IAGP PMID:19849941
- CCL7 (C-C motif chemokine ligand 7): marker, IEP PMID:18579545
- BST2 (bone marrow stromal cell antigen 2): implicated, IDA PMID:28381565
- IGF2R (insulin like growth factor 2 receptor): implicated via orthology, IEA based on Igf2r (Rno)
- IL17A (interleukin 17A): implicated, IAGP PMID:17703412
- CCL5 (C-C motif chemokine ligand 5): implicated, IAGP PMID:19099677 | marker, IEP PMID:19005677
- IL4R (interleukin 4 receptor): implicated, IAGP PMID:17703412; IAGP PMID:12508140
- VDR (vitamin D receptor): implicated, IAGP PMID:17703412; IAGP PMID:18266602
- IL9 (interleukin 9): marker, IEP PMID:15051283
- CSF2 (colony stimulating factor 2): marker, IEP PMID:20088864
- LYZL2 (lysozyme like 2): implicated via orthology, IEA based on CG8492 (Dme)
- POSTN (periostin): marker, IEP PMID:28471975
- ADAM33 (ADAM metallopeptidase domain 33): implicated, IAGP PMID:19258923
- CEBPB (CCAAT enhancer binding protein beta): implicated via orthology, IEA based on Cebpb (Mmu)
- LALBA (lactalbumin alpha): implicated via orthology, IEA based on CG8492 (Dme)
- CXCR3 (C-X-C motif chemokine receptor 3): marker, IEP PMID:20561238
- PLAT (plasminogen activator, tissue type): marker via orthology, IEA based on Plat (Rno)
- NOS2 (nitric oxide synthase 2): implicated, IAGP PMID:29253610; IAGP PMID:17703412
- NFKBIA (NFKB inhibitor alpha): implicated, IAGP PMID:23487427; IMP PMID:10692445
- CCR5 (C-C motif chemokine receptor 5): marker, IEP PMID:12824783
- CASP1 (caspase 1): marker, IEP PMID:15196254
- ABO (ABO, alpha 1-3-N-acetylgalactosaminyltransferase and alpha 1-3-galactosyltransferase): implicated, IAGP PMID:4375858
- C3 (complement C3): implicated, IAGP PMID:19258923
- IL2RB (interleukin 2 receptor subunit beta): marker, IEP PMID:29307521
- KLRK1 (killer cell lectin like receptor K1): implicated, IAGP PMID:29967528
- CAT (catalase): marker, IEP PMID:21471094
- TLR4 (toll like receptor 4): marker, IEP PMID:14738455; IEP PMID:19497921
- GRIN2A (glutamate ionotropic receptor NMDA type subunit 2A): marker via orthology, IEA based on Grin2a (Rno)
- GRIA1 (glutamate ionotropic receptor AMPA type subunit 1): marker via orthology, IEA based on Gria1 (Rno)
- BCL2L1 (BCL2 like 1): marker, IEP PMID:26541527
- EHMT2 (euchromatic histone lysine methyltransferase 2): implicated via orthology, IEA based on G9a (Dme)
- BCL2 (BCL2 apoptosis regulator): marker, IEP PMID:26541527
- IL15 (interleukin 15): marker, IEP PMID:21235417; IEP PMID:26541527
- IL1RN (interleukin 1 receptor antagonist): implicated, IAGP PMID:19258923
- DOCK8 (dedicator of cytokinesis 8): implicated, IAGP PMID:25724123
- SPACA3 (sperm acrosome associated 3): implicated via orthology, IEA based on CG8492 (Dme)
- IFNL1 (interferon lambda 1): marker, IEP PMID:24389019
- MIR155 (microRNA 155): marker, IEP PMID:27765085
- CX3CR1 (C-X3-C motif chemokine receptor 1): implicated, IAGP PMID:16645504 | marker, IEP PMID:18257903
- IFNG (interferon gamma): marker via orthology, IEA based on Ifng (Rno)
- MUC5AC (mucin 5AC, oligomeric mucus/gel-forming): marker, IEP PMID:20525715
- CD46 (CD46 molecule): marker, IEP PMID:23376460; IEP PMID:19456309
- ORMDL3 (ORMDL sphingolipid biosynthesis regulator 3): marker, IEP PMID:37877592
- EHMT1 (euchromatic histone lysine methyltransferase 1): implicated via orthology, IEA based on G9a (Dme)
- IL33R (interleukin 33 receptor): marker, IEP PMID:22574108 | implicated, IAGP PMID:22574108
- IL25 (interleukin 25): marker, IEP PMID:25273095

Shown not to apply (1):
- IL33R : not implicated, IAGP PMID:22574108

Identifier: DOID:934
Synonyms: Viral Disease; viral diseases; Viral Infection; viral infections; Viral Infectious Diseases; Virus Disease
Parent terms: is a disease by infectious agent
Child terms with annotated genes: polyomavirus-associated nephropathy (1); adult T-cell leukemia/lymphoma (16); immunodeficiency 31B (1); viral pneumonia (6); hand, foot and mouth disease (2); vestibular neuronitis (1); respiratory syncytial virus infectious disease (34); viral hepatitis (164); acute disseminated encephalomyelitis (5); chronic fatigue syndrome (14); viral exanthem (1); DNA Virus Infections (161); Viral Skin Diseases (49); Opportunistic Infections (92); RNA Virus Infections (354); Central Nervous System Viral Diseases (16); Sexually Transmitted Diseases (119); Slow Virus Diseases (25); Tumor Virus Infections (75); Viral Eye Infections (4); Arbovirus Infections (29)
